Organism: Homo sapiens
Source: Enrichr library lncHUB lncRNA Co-Expression
Set type: genes whose expression correlates most with the named gene across public RNA-seq samples
Resource: https://amp.pharm.mssm.edu/lnchub/

Genes (100):
AGO3, ASB18, ATXN3, CATSPER2, CATSPER4, CBLL2, CCDC144A, CD160, CRX, CST8, CYLC2, DAND5, DAOA, DEFB105A, DEFB118, DEPDC4, DKKL1, EBF1, ELOA2, ELOA3BP, ELOA3DP, ELOA3P, EXD1, FAM221B, GALNTL5,
GJD4, GLT6D1, GOLGA6A, GOLGA6B, GOLGA6C, GOLGA6D, GOLGA6L2, GOLGA8F, GOLGA8G, GPR52, GSTT4, H2BC14, IL23R, KIAA1328, KIR3DX1, LYPD4, MBD5, MIP, MSANTD1, MTX3, NCR1, NEK5, NFILZ, NOPCHAP1, NTMT2,
OCLM, OR10K1, OR2B3, OR4K2, OR5A1, OR5AP2, OR5W2, OR6S1, OR8B4, OR8B8, OR9Q1, PCDHB1, PLEKHA3, POU5F2, PPP5D1P, PROP1, PRSS37, RAD51B, SCLT1, SEC14L3, SHOX, SKIDA1, SLC19A4P, SLC35G3, SLC35G4,
SLC35G5, SPATA3, SPDYE5, SPMIP2, STPG2, TAAR5, TAS2R13, TAS2R19, TAS2R20, TAS2R30, TAS2R31, TAS2R46, TAS2R50, TEX47, TEX54, TMEM225, TMEM271, TRIM75, UBE3D, XPNPEP3, ZFHX4, ZNF26, ZNF286A, ZNF460, ZNF483

Gene set: TCF4-AS2
